blood coagulation (GO:0007596)
Homo sapiens, miEAA, GO Annotations indirect mature

microRNAs (703):
hsa-miR-6809-3p hsa-miR-3662 hsa-miR-4476 hsa-miR-4786-5p hsa-miR-1910-3p hsa-miR-4291 hsa-miR-5589-3p hsa-miR-449b-3p hsa-let-7a-5p hsa-miR-520f-3p hsa-miR-3198 hsa-miR-6815-3p hsa-miR-32-5p hsa-miR-197-3p hsa-miR-6779-5p hsa-miR-3135b hsa-miR-34c-3p hsa-miR-29a-3p hsa-miR-3924 hsa-miR-1266-5p hsa-miR-4468 hsa-miR-369-3p hsa-miR-302c-5p hsa-miR-22-5p hsa-miR-376c-3p
hsa-miR-7156-5p hsa-miR-498-5p hsa-miR-548aj-5p hsa-miR-6852-5p hsa-miR-4478 hsa-miR-6499-3p hsa-miR-4513 hsa-miR-6503-3p hsa-miR-330-5p hsa-miR-107 hsa-miR-548b-3p hsa-miR-181a-5p hsa-miR-5579-3p hsa-miR-6818-3p hsa-miR-4786-3p hsa-miR-367-3p hsa-miR-4735-3p hsa-miR-8077 hsa-miR-3652 hsa-miR-204-3p hsa-miR-3714 hsa-miR-548z hsa-miR-4538 hsa-miR-5682 hsa-miR-615-3p
hsa-miR-769-5p hsa-miR-223-5p hsa-miR-4301 hsa-miR-514b-5p hsa-miR-30a-5p hsa-miR-20b-5p hsa-miR-655-5p hsa-miR-6857-3p hsa-miR-450a-1-3p hsa-miR-548t-5p hsa-miR-3180-5p hsa-miR-1306-5p hsa-miR-1285-3p hsa-miR-4659b-5p hsa-miR-6771-3p hsa-miR-6872-3p hsa-miR-887-5p hsa-miR-188-3p hsa-miR-1972 hsa-miR-610 hsa-miR-634 hsa-miR-3177-5p hsa-miR-574-5p hsa-miR-363-3p hsa-miR-2467-3p
hsa-miR-19b-2-5p hsa-miR-4327 hsa-miR-6844 hsa-miR-548x-5p hsa-miR-6788-5p hsa-miR-4270 hsa-miR-3689b-3p hsa-miR-631 hsa-miR-6789-3p hsa-miR-875-5p hsa-miR-379-5p hsa-miR-4483 hsa-miR-1295b-3p hsa-miR-6508-5p hsa-miR-8485 hsa-miR-6832-5p hsa-miR-6880-5p hsa-miR-1249-5p hsa-miR-5000-5p hsa-miR-4506 hsa-miR-30e-5p hsa-miR-376c-5p hsa-miR-6512-3p hsa-miR-3529-5p hsa-miR-6860
hsa-miR-106b-5p hsa-miR-93-5p hsa-let-7b-5p hsa-miR-6739-5p hsa-miR-103a-3p hsa-miR-18b-5p hsa-miR-6739-3p hsa-miR-4290 hsa-miR-302b-3p hsa-miR-4646-5p hsa-miR-6833-5p hsa-miR-6733-5p hsa-miR-4777-3p hsa-miR-6804-3p hsa-miR-1302 hsa-miR-4728-5p hsa-miR-548n hsa-miR-6134 hsa-miR-122-5p hsa-miR-518c-5p hsa-miR-302b-5p hsa-miR-6783-3p hsa-miR-29b-3p hsa-miR-708-3p hsa-miR-4793-3p
hsa-miR-765 hsa-miR-5585-5p hsa-miR-513c-3p hsa-miR-5589-5p hsa-miR-339-5p hsa-miR-889-3p hsa-miR-513c-5p hsa-miR-2116-5p hsa-miR-3190-3p hsa-miR-3185 hsa-miR-4727-3p hsa-miR-4781-3p hsa-miR-8062 hsa-miR-633 hsa-miR-2115-5p hsa-miR-4252 hsa-miR-761 hsa-miR-6871-3p hsa-miR-3187-3p hsa-miR-6751-3p hsa-miR-4677-5p hsa-miR-373-3p hsa-miR-642a-5p hsa-miR-23a-3p hsa-miR-6828-5p
hsa-miR-6830-5p hsa-miR-125b-5p hsa-miR-4776-3p hsa-miR-4740-3p hsa-miR-6799-5p hsa-miR-19a-3p hsa-miR-3187-5p hsa-miR-526b-5p hsa-miR-371b-5p hsa-miR-519a-3p hsa-miR-216b-3p hsa-miR-192-5p hsa-miR-548h-3p hsa-miR-520d-3p hsa-miR-4485-5p hsa-miR-5580-3p hsa-miR-153-5p hsa-miR-24-3p hsa-miR-214-3p hsa-miR-335-3p hsa-miR-1976 hsa-miR-4328 hsa-miR-4537 hsa-miR-4430 hsa-miR-335-5p
hsa-miR-21-3p hsa-miR-106a-5p hsa-miR-142-3p hsa-miR-891a-3p hsa-miR-18a-5p hsa-miR-3178 hsa-miR-202-3p hsa-miR-338-3p hsa-miR-657 hsa-miR-6824-3p hsa-miR-6516-5p hsa-miR-671-5p hsa-miR-484 hsa-miR-2681-5p hsa-miR-939-3p hsa-miR-650 hsa-miR-133a-3p hsa-miR-519c-3p hsa-miR-181b-2-3p hsa-miR-4657 hsa-miR-512-5p hsa-miR-483-3p hsa-miR-513a-3p hsa-miR-19a-5p hsa-miR-3155b
hsa-miR-526b-3p hsa-miR-302e hsa-miR-331-3p hsa-miR-1260a hsa-miR-548aj-3p hsa-miR-98-5p hsa-miR-3606-3p hsa-miR-146a-5p hsa-miR-6851-5p hsa-miR-5089-5p hsa-miR-500a-3p hsa-miR-6781-3p hsa-miR-4763-3p hsa-miR-5692c hsa-miR-7111-5p hsa-miR-1468-3p hsa-miR-432-5p hsa-miR-4738-3p hsa-miR-501-3p hsa-miR-23b-3p hsa-miR-510-5p hsa-miR-548ah-5p hsa-miR-6746-5p hsa-miR-181b-5p hsa-miR-6735-5p
hsa-miR-6500-3p hsa-miR-4694-3p hsa-miR-432-3p hsa-miR-3609 hsa-miR-21-5p hsa-miR-4677-3p hsa-miR-4314 hsa-miR-3612 hsa-miR-224-5p hsa-miR-181b-3p hsa-miR-1343-3p hsa-miR-4757-5p hsa-miR-4460 hsa-miR-1228-3p hsa-miR-4635 hsa-miR-1304-5p hsa-miR-6504-3p hsa-miR-502-3p hsa-miR-181c-5p hsa-miR-4695-3p hsa-miR-302d-3p hsa-miR-124-3p hsa-miR-193b-5p hsa-miR-6831-5p hsa-miR-25-3p
hsa-miR-4659a-5p hsa-miR-4539 hsa-miR-3975 hsa-miR-4736 hsa-miR-5001-3p hsa-miR-218-5p hsa-miR-128-3p hsa-miR-6883-5p hsa-miR-6516-3p hsa-miR-5584-5p hsa-let-7e-5p hsa-miR-371a-3p hsa-miR-548as-3p hsa-miR-7160-5p hsa-miR-6500-5p hsa-miR-4469 hsa-miR-519d-3p hsa-miR-4297 hsa-miR-211-3p hsa-miR-660-3p hsa-miR-636 hsa-miR-449a hsa-miR-34b-5p hsa-miR-1207-5p hsa-miR-4649-3p
hsa-miR-6720-5p hsa-miR-3689d hsa-miR-125a-3p hsa-miR-629-5p hsa-miR-3179 hsa-miR-30c-1-3p hsa-miR-5186 hsa-miR-17-3p hsa-miR-6797-5p hsa-miR-7-5p hsa-miR-1255b-5p hsa-miR-4668-3p hsa-miR-208b-5p hsa-miR-4438 hsa-miR-8081 hsa-miR-590-5p hsa-miR-500b-3p hsa-miR-508-3p hsa-miR-7151-3p hsa-miR-6794-5p hsa-miR-935 hsa-miR-223-3p hsa-miR-4653-3p hsa-miR-208a-5p hsa-miR-205-5p
hsa-miR-3926 hsa-miR-4257 hsa-miR-25-5p hsa-miR-363-5p hsa-miR-1224-3p hsa-miR-5695 hsa-miR-4694-5p hsa-miR-3620-3p hsa-miR-3672 hsa-miR-4273 hsa-miR-30c-2-3p hsa-miR-767-5p hsa-miR-661 hsa-miR-198 hsa-miR-485-5p hsa-miR-6084 hsa-miR-511-5p hsa-miR-590-3p hsa-miR-30c-5p hsa-miR-6830-3p hsa-miR-624-5p hsa-miR-6870-5p hsa-miR-548d-3p hsa-miR-3621 hsa-miR-4747-5p
hsa-miR-200b-5p hsa-miR-5698 hsa-miR-501-5p hsa-miR-1827 hsa-miR-26b-5p hsa-miR-3116 hsa-miR-548s hsa-miR-6892-3p hsa-miR-374b-5p hsa-miR-1292-3p hsa-miR-3136-5p hsa-miR-3123 hsa-miR-423-3p hsa-miR-627-3p hsa-miR-629-3p hsa-miR-3617-3p hsa-miR-4662a-3p hsa-miR-5692b hsa-miR-622 hsa-miR-130b-3p hsa-miR-520a-5p hsa-miR-6077 hsa-miR-7703 hsa-miR-6867-3p hsa-miR-873-5p
hsa-miR-149-3p hsa-miR-449b-5p hsa-miR-371a-5p hsa-miR-378g hsa-miR-4474-3p hsa-miR-4458 hsa-miR-302a-5p hsa-miR-302a-3p hsa-miR-8067 hsa-miR-6511a-5p hsa-miR-4663 hsa-miR-6836-5p hsa-miR-30b-5p hsa-miR-4420 hsa-miR-4695-5p hsa-miR-302d-5p hsa-miR-4529-5p hsa-miR-382-3p hsa-miR-3665 hsa-miR-3611 hsa-miR-6770-5p hsa-miR-6792-3p hsa-miR-8087 hsa-miR-4632-5p hsa-miR-204-5p
hsa-miR-548f-5p hsa-miR-6838-5p hsa-miR-372-3p hsa-miR-3613-3p hsa-miR-216a-5p hsa-miR-3908 hsa-miR-548j-3p hsa-miR-7106-3p hsa-miR-8055 hsa-miR-9500 hsa-miR-3936 hsa-miR-186-5p hsa-miR-145-3p hsa-miR-200a-5p hsa-miR-33b-3p hsa-miR-4731-5p hsa-miR-5688 hsa-miR-6835-3p hsa-miR-513b-3p hsa-miR-4284 hsa-miR-6791-3p hsa-miR-3148 hsa-miR-3619-5p hsa-miR-508-5p hsa-miR-3122
hsa-miR-221-5p hsa-miR-612 hsa-miR-375-3p hsa-miR-3130-3p hsa-miR-4465 hsa-miR-578 hsa-miR-4674 hsa-miR-326 hsa-miR-6849-3p hsa-miR-539-5p hsa-miR-6836-3p hsa-miR-324-5p hsa-miR-1-3p hsa-miR-6749-3p hsa-miR-424-5p hsa-miR-1199-5p hsa-miR-6766-5p hsa-miR-564 hsa-miR-6787-3p hsa-miR-6513-5p hsa-miR-6878-3p hsa-miR-7108-5p hsa-miR-2682-3p hsa-miR-302c-3p hsa-miR-3156-3p
hsa-miR-6864-3p hsa-miR-8083 hsa-miR-670-3p hsa-miR-6727-3p hsa-miR-4691-5p hsa-miR-455-5p hsa-miR-561-5p hsa-miR-3655 hsa-miR-548g-5p hsa-miR-448 hsa-miR-6840-3p hsa-miR-520e-3p hsa-miR-4325 hsa-miR-3165 hsa-miR-3190-5p hsa-miR-515-3p hsa-miR-4524b-3p hsa-miR-548bb-3p hsa-miR-495-3p hsa-miR-3149 hsa-miR-6785-5p hsa-miR-3121-5p hsa-miR-122b-3p hsa-miR-7158-3p hsa-miR-619-5p
hsa-miR-155-5p hsa-miR-4518 hsa-miR-587 hsa-miR-1277-5p hsa-miR-6845-3p hsa-miR-6875-3p hsa-miR-10a-5p hsa-miR-149-5p hsa-let-7i-5p hsa-miR-3192-5p hsa-miR-4796-3p hsa-miR-6506-5p hsa-miR-383-3p hsa-miR-512-3p hsa-miR-548x-3p hsa-miR-1255a hsa-miR-143-3p hsa-miR-6880-3p hsa-miR-323a-3p hsa-miR-6855-3p hsa-miR-3191-5p hsa-miR-7106-5p hsa-miR-6742-3p hsa-miR-6874-5p hsa-miR-488-5p
hsa-miR-3913-5p hsa-miR-129-5p hsa-miR-4453 hsa-miR-4775 hsa-miR-4424 hsa-miR-4684-3p hsa-miR-558 hsa-miR-5581-5p hsa-miR-5590-5p hsa-miR-34c-5p hsa-miR-1914-5p hsa-miR-1293 hsa-miR-5011-5p hsa-miR-129-2-3p hsa-miR-937-5p hsa-miR-759 hsa-miR-6079 hsa-miR-4491 hsa-miR-1297 hsa-miR-4436b-3p hsa-miR-6758-3p hsa-miR-497-5p hsa-miR-9-5p hsa-miR-652-3p hsa-miR-548ac
hsa-miR-4722-3p hsa-miR-4720-3p hsa-miR-24-1-5p hsa-miR-4439 hsa-miR-34a-5p hsa-miR-580-3p hsa-miR-6873-3p hsa-miR-500a-5p hsa-miR-3929 hsa-miR-122b-5p hsa-miR-372-5p hsa-miR-1206 hsa-miR-18a-3p hsa-miR-873-3p hsa-miR-342-3p hsa-miR-6829-3p hsa-miR-1288-5p hsa-miR-7112-5p hsa-miR-130a-5p hsa-miR-486-3p hsa-miR-766-3p hsa-miR-26a-5p hsa-miR-92b-3p hsa-miR-4287 hsa-miR-3912-5p
hsa-miR-7157-3p hsa-miR-6885-3p hsa-miR-548aw hsa-miR-7851-3p hsa-miR-23c hsa-miR-3686 hsa-miR-665 hsa-miR-19b-3p hsa-miR-29c-3p hsa-miR-4716-3p hsa-miR-4762-5p hsa-miR-181d-5p hsa-miR-6514-5p hsa-miR-4685-3p hsa-miR-6756-5p hsa-miR-548az-5p hsa-miR-3974 hsa-miR-6778-3p hsa-miR-129-1-3p hsa-miR-3189-3p hsa-miR-8073 hsa-miR-17-5p hsa-miR-4279 hsa-miR-195-5p hsa-miR-662
hsa-miR-4500 hsa-miR-377-5p hsa-miR-525-5p hsa-miR-6089 hsa-miR-548am-3p hsa-miR-6879-5p hsa-miR-411-5p hsa-miR-15a-5p hsa-miR-4528 hsa-miR-6764-3p hsa-miR-3658 hsa-miR-6780a-5p hsa-miR-6771-5p hsa-miR-596 hsa-miR-5582-3p hsa-miR-511-3p hsa-miR-4668-5p hsa-miR-5189-5p hsa-miR-374a-5p hsa-miR-182-5p hsa-miR-320a-3p hsa-miR-1273h-5p hsa-miR-649 hsa-miR-505-3p hsa-miR-215-5p
hsa-miR-548ae-3p hsa-miR-4768-5p hsa-miR-361-5p hsa-miR-4309 hsa-miR-19b-1-5p hsa-miR-5693 hsa-miR-4779 hsa-miR-6744-5p hsa-let-7c-5p hsa-miR-532-3p hsa-let-7f-5p hsa-miR-371b-3p hsa-miR-6513-3p hsa-miR-6754-5p hsa-miR-4633-3p hsa-miR-1250-3p hsa-miR-548aq-3p hsa-miR-519e-3p hsa-miR-6833-3p hsa-miR-4422 hsa-miR-421 hsa-miR-7162-3p hsa-miR-34a-3p hsa-miR-374a-3p hsa-miR-3127-5p
hsa-let-7g-5p hsa-miR-6890-3p hsa-let-7d-5p hsa-miR-7977 hsa-miR-6825-5p hsa-miR-3160-3p hsa-miR-4511 hsa-miR-3155a hsa-miR-654-3p hsa-miR-5008-3p hsa-miR-346 hsa-miR-30b-3p hsa-miR-6808-5p hsa-miR-196a-3p hsa-miR-2276-5p hsa-miR-455-3p hsa-miR-3661 hsa-miR-3925-5p hsa-miR-4713-5p hsa-miR-4433a-3p hsa-miR-6800-3p hsa-miR-6876-5p hsa-miR-6132 hsa-miR-7846-3p hsa-miR-106a-3p
hsa-miR-3171 hsa-miR-4797-5p hsa-miR-4446-5p hsa-miR-6807-5p hsa-miR-7113-3p hsa-miR-377-3p hsa-miR-6744-3p hsa-miR-4298 hsa-miR-718 hsa-miR-410-3p hsa-miR-10b-5p hsa-miR-5739 hsa-miR-5680 hsa-miR-7843-5p hsa-miR-3919 hsa-miR-627-5p hsa-miR-373-5p hsa-miR-5004-3p hsa-miR-4804-3p hsa-miR-520c-3p hsa-miR-4495 hsa-miR-4768-3p hsa-miR-3614-5p hsa-miR-520b-3p hsa-miR-20a-5p
hsa-miR-8064 hsa-miR-6893-5p hsa-miR-3689c hsa-miR-4437 hsa-miR-5196-5p hsa-miR-30d-5p hsa-miR-6747-3p hsa-miR-6086 hsa-miR-3186-5p hsa-miR-6745 hsa-miR-548ah-3p hsa-miR-15b-5p hsa-miR-6812-3p hsa-miR-504-3p hsa-miR-4441 hsa-miR-6867-5p hsa-miR-3664-3p hsa-miR-3154 hsa-miR-570-3p hsa-miR-190a-3p hsa-miR-143-5p hsa-miR-519b-3p hsa-miR-616-5p hsa-miR-4723-5p hsa-miR-6746-3p
hsa-miR-4311 hsa-miR-92a-3p hsa-miR-4303 hsa-miR-4722-5p hsa-miR-653-5p hsa-miR-6737-3p hsa-miR-16-5p hsa-miR-520a-3p hsa-miR-6891-3p hsa-miR-891b hsa-miR-6884-5p hsa-miR-376b-5p hsa-miR-1260b hsa-miR-4709-5p hsa-miR-1247-3p hsa-miR-3927-3p hsa-miR-940 hsa-miR-34b-3p hsa-miR-1205 hsa-miR-6499-5p hsa-miR-4650-5p hsa-miR-6072 hsa-miR-3689a-3p hsa-miR-1305 hsa-miR-3153
hsa-miR-922 hsa-miR-7-2-3p hsa-miR-7-1-3p
